Organism: Xenopus laevis
Source: Alliance of Genome Resources disease annotations
Evidence codes: IEA electronic annotation

Associated genes (2):
- pfn1.L (profilin 1 L homeolog): implicated via orthology, IEA based on PFN1 (Hsa)
- pfn1.S (profilin 1 S homeolog): implicated via orthology, IEA based on PFN1 (Hsa)

Disease: amyotrophic lateral sclerosis type 18
An amyotrophic lateral sclerosis that has material basis in mutation in the PFN1 gene on chromosome 17.
Identifier: DOID:0060209
Synonyms: ALS18; amyotrophic lateral sclerosis 18; PFN1-RELATED CONDITION
Parent terms: is a amyotrophic lateral sclerosis
